Gene set: PLAC
Species: Homo sapiens
Database: Enrichr library Pfam Domains 2019
Set type: genes whose proteins contain a domain or belong to a family
Resource: https://pfam.xfam.org/

Genes (11):
ADAMTSL2, PCSK6, ADAMTS18, ADAMTS10, ADAMTS16, ADAMTSL3, ADAMTS6, ADAMTSL1, THSD4, ADAMTSL4, PAPLN
